GO term: carboxyl- or carbamoyltransferase activity
Species: Homo sapiens
Database: Gene Ontology annotations
Description: Catalysis of the transfer of a carboxyl- or carbamoyl group from one compound (donor) to another (acceptor).
Identifier: GO:0016743
Synonyms: carboxyl- and carbamoyltransferase activity
Parent terms: is a transferase activity, transferring one-carbon groups
Child terms with annotated genes: aspartate carbamoyltransferase activity (1); ornithine carbamoyltransferase activity (1)
Aspect: molecular function
Evidence codes: IEA electronic annotation

Genes annotated directly (2):
- CAD (carbamoyl-phosphate synthetase 2, aspartate transcarbamylase, and dihydroorotase): enables, IEA
- OTC (ornithine transcarbamylase): enables, IEA
